# Extrapyramidal disease and abnormal movement disorders

Organism: Homo sapiens
Source: Enrichr library PheWeb 2019
Set type: genes mapped to variants associated with a trait
Resource: http://pheweb.sph.umich.edu/

Genes (27):
APOB AVPR1A CEP43 COL15A1 CT47B1 E2F7 ELL2 GFRA1 IGFBP3 INHBB KCNA4 MYO5B NUCLEOLIN PCSK1 RP1-27O5.3 SHANK2 SLC39A11 SS18 ST3GAL4 TDRD15 TGFBR1 TNFAIP3 TNN TNR UBE2NL
UNC13C UNCX
